# nucleus mislocalized towards cell equator during mitotic telophase

Organism: Schizosaccharomyces pombe
Source: PomBase single-locus phenotype annotations

A physical cellular phenotype observed in the vegetative growth phase of the life cycle in which the divided nuclei are located closer to the cell equator during telophase of the mitotic cell cycle when compared to wild-type cells.

Genes whose perturbation gives this phenotype (2):
- myp2 (Myo3-like myosin II heavy chain myp2): myp2delta (deletion, microscopy) PMID:37099380
- mto1 (gamma tubulin complex linker Mto1): mto1-427 (amino_acid_mutation, Not assayed or wild type, microscopy) PMID:37099380

Identifier: FYPO:0009106
Synonyms: nuclear displaced towards cell equator during mitotic telophase; nuclear displaced towards cytokinetic ring during mitotic telophase; nuclear displacement towards cell equator during mitotic telophase; nuclear displacement towards cytokinetic ring during mitotic telophase
Parent terms: is a mislocalized nucleus during mitotic telophase
